Set: PMC3605762-NIHMS50352-supplement-2.xlsx-ST2-Supplementary Table 2 Meta-analysis Results For 22 Loci In European Samples Discovery Follow-Up And Combined Meta-Analysis
Species: Homo sapiens
Database: Enrichr library Rummagene signatures
Study: PMC3605762
Set type: gene sets mined from supplementary tables of open-access papers
Resource: https://rummagene.com/

Labelled up (16):
- ADCY5 (adenylate cyclase 5)
- ADRB1 (adrenoceptor beta 1)
- CALCR (calcitonin receptor)
- CCNL1 (cyclin L1)
- CDKAL1 (CDKAL1 threonylcarbamoyladenosine tRNA methylthiotransferase)
- CENPM (centromere protein M)
- CPEB3 (cytoplasmic polyadenylation element binding protein 3)
- GALNT13 (polypeptide N-acetylgalactosaminyltransferase 13)
- HHIP (hedgehog interacting protein)
- HMGA2 (high mobility group AT-hook 2)
- KY (kyphoscoliosis peptidase)
- LCORL (ligand dependent nuclear receptor corepressor like)
- LDLRAD2 (low density lipoprotein receptor class A domain containing 2)
- NKAIN2 (sodium/potassium transporting ATPase interacting 2)
- PARG (poly(ADP-ribose) glycohydrolase)
- RALA (RAS like proto-oncogene A)
